Organism: Homo sapiens
Source: miEAA, NPInter mature

microRNAs (16):
hsa-miR-331-3p, hsa-miR-454-3p, hsa-miR-301b-3p, hsa-miR-301a-3p, hsa-miR-130b-3p, hsa-miR-130a-3p, hsa-miR-370-3p, hsa-miR-6884-5p, hsa-miR-6893-3p, hsa-miR-339-5p, hsa-miR-216a-3p, hsa-miR-19b-1-5p, hsa-miR-613, hsa-miR-532-3p, hsa-miR-21-3p, hsa-miR-3139

microRNA set: IRF3
